# vitamin D signaling pathway

Organism: Rattus norvegicus
Source: Rat Genome Database Pathway Ontology annotations
Evidence codes: IDA direct assay

The active vitamin D metabolite plays important roles in cell growth and differentiation and in immunity. Its receptor is a transcription factor nuclear receptor.

Genes annotated directly (1):
- Ncoa6 (nuclear receptor coactivator 6): IDA PMID:10866662

Identifier: PW:0001013
Parent terms: is a transcription factor mediated signaling pathway; is a vitamin and vitamin metabolites signaling pathway; is a transcription pathway via transcription factor mediated signaling
